Organism: Sus scrofa
Source: Gene Ontology annotations
Aspect: biological process
Evidence codes: IEA electronic annotation

Genes annotated directly (1):
- PROX1 (prospero homeobox 1): involved in, IEA

GO term: ventricular cardiac myofibril assembly
The process whose specific outcome is the progression of the ventricular cardiac myofibril over time, from its formation to the mature structure. A cardiac myofibril is a myofibril specific to cardiac muscle cells.
Identifier: GO:0055005
Synonyms: ventricular heart myofibril development
Parent terms: is a cardiac myofibril assembly; part of ventricular cardiac muscle cell development
